Extra-embryonic endodermal cell, Extra-embryonic endoderm
Mus musculus, CellMarker 2.0

Papers: Molecular recording of mammalian embryogenesis. Nature 2019 (PMID 31086336)
Tissue: Extra-embryonic endoderm
Condition: normal

Marker genes (4):
- Afp (alpha fetoprotein): experiment (PMID 31086336)
- Apoa4 (apolipoprotein A-IV): experiment (PMID 31086336)
- Hnf4a (hepatic nuclear factor 4, alpha): experiment (PMID 31086336)
- Spink1 (serine peptidase inhibitor, Kazal type 1): experiment (PMID 31086336)
